ZNF98 (zinc finger protein 98)
Homo sapiens, ChEA3, ARCHS4 co-expression library

Content: the 300 genes whose expression follows the factor's most closely across public RNA-seq samples

Co-expressed genes (300):
OR4T1P CYB5AP4 ERP27 CLPS ZNF676 SERPINI2 PRSS3P2 CTRC ZNF492 TMED11P PRSS1 CELA3B SYCN ZNF728 CTRL ZNF729 AQP12B GP2 PNLIPRP1 TOPAZ1 KLK1 OR13Z2P CEL CELA3A CELA2A
PRSS3 CPA2 DLGAP5P1 CELA2B CPA1 OR11H3P RBPJL PLA2G1B REG3G GNL2P1 MTND5P16 AQP12A ZNF519P3 TATDN2P1 CTRB1 PNLIP TEX15 TDRD15 PRSS3P1 HORMAD1 ZNF208 TTC39CP1 TMED6 CELP GNMT
ETNPPL GAGE12H GPHA2 CTRB2 TSPYL5 PNLIPRP2 CPB1 ZNF723 FBXO47 STK31 SPINK1 PRSS2 RNF17 TKTL1 RANBP17 CLDN10 U2AF2 NTSR2 IGHVIII-2-1 DMRT1 USP8P1 OCLN ZNF99 TEX11 GABRR3
ATXN7L3 GNB1 DCAF4L1 RAD9B DCAF4L2 NOS2P4 DNASE2B NANOG TLE5 SZRD1 OR7E108P CACNB2 OR7D2 PIWIL2 TLN1 ISY1-RAB43 KDM5C PBX2 MINK1 FAM3B ORC3 SMC3 PPP1R9B MEIOC NOP9
DAZL BRDT MMS22L VN1R40P BEND4 MOGS SDF4 INPPL1 MGAT4B TPTE APH1A GATM HNRNPL SBF1 NFE2L1 HIRA DNAJC5 HNRNPUL1 RAB35 ZFP42 CHMP4B CAPNS1 SEPTIN9 NXNL2 NPM1P45
TMEM259 AKT1 ARHGEF2 FKBP6 WDR1 FAM221A SLC39A12 MTA2 HDGF MORC1 BLTP2 SKP1 CDC42BPA GSTO2 PRPF19 GLB1L3 SNRNP70 ZC3H7B PDIA2 PPP6R1 ZNF850 LASP1 SUPT6H BAG6 FLII
ZDHHC15 PRKACA SPATA6L ICA1 SKI SH3BP5L GANAB EFCAB6 CENPB PRSS3P4 TAOK2 DCAF12L1 GNAI2 ANKRD20A19P PLEKHM2 MSN MYH9 RAPGEF1 CIC MTATP6P22 NACC1 TPTE2P2 ZNF257 HNRNPUL2 TSPY10
ZNF675 PRKCSH EHBP1L1 NF1P2 OR52J3 DAZAP1 PKM TRAF7 DDX4 FAM120A MAP7D1 ARHGDIA TBC1D32 NELFB RAB1B TFE3 USP5 PRRC2A LAMP1 EEF2 PPP5D1P ZNF662 CHPF2 HERC5 PKN1
ACOXL NEURL4 BTBD2 INTU FGFR3P1 DNM2 TSPY7P MPRIP UPF1 MIPOL1 NBEAP1 ANXA6 KHNYN LIPJ ZNF716 GNB2 EFCAB3 MLLT1 SMC1B PKD1L2 TPTE2 ZNF415 FLNA ZNF486 DVL1
TMEM52 MFN2 RPS6KA4 RGPD5 ZBTB7B CCDC150 HELLS POU5F2 GTF2IP7 ZNF138 YKT6 IGF2R DLEU1 CFAP92 SREBF2 DBNL CMTR1 ESCO2 RBM46 ZNF626 RAB5C FAM168B MYO9B EIF3LP3 FTLP15
CEP112 ABHD17A GJB6 PRR12 PICALM CLCN7 PCNX3 SLC30A2 USP19 SSX2B CSNK1G2 INTS1 ERF MAGEC2 UBTF STAT6 AK9 HSF2 OR4A14P LHFPL5 DLST ZNF433 ZNF107 OGFR ERGIC1
PPP1R18 SCAF1 ZNF273 MXD4 ACTR2 IGFL4 CDC42BPB CRYGEP ZNF876P ANKRD52 ARAP1 IMMP1L RGPD6 ZNF865 ARFGAP1 SMG5 ANAPC2 PLPP5 NANOGP1 AMY2B GRK2 HAT1 CAPN1 ZNF826P CHD3
